IL21R (Homo sapiens): relations recorded in curated interaction databases

IL21R interacts with AQP1 (IntAct/BioGRID) [PMID 32296183]; IL21 (HPRD) [PMID 11418623]; JAK1 (BioGRID/HPRD) [PMID 11016959]; SMARCA2 (BioGRID) [PMID 31753913]; WSB2 (BioGRID) [PMID 20059963].